# GO0016471 vacuolar proton transporting v type atpase complex

Organism: Homo sapiens
Source: miEAA, miRWalk GO mature

microRNAs (9):
- hsa-let-7b-5p
- hsa-let-7c-3p
- hsa-miR-192-5p
- hsa-miR-215-5p
- hsa-miR-26b-5p
- hsa-miR-335-5p
- hsa-miR-423-3p
- hsa-miR-769-3p
- hsa-miR-98-5p
